amino acid transmembrane transport
Homo sapiens, Gene Ontology annotations

The process in which an amino acid is transported across a membrane.

Identifier: GO:0003333
Synonyms: amino acid membrane transport
Parent terms: is a amino acid transport; is a transmembrane transport
Child terms with annotated genes: aspartate transmembrane transport (19); amino acid export across plasma membrane (1); amino acid transmembrane export from vacuole (4); vacuolar amino acid transmembrane transport (3); proline transmembrane transport (9); D-alanine transmembrane transport (1); D-serine transmembrane transport (1); amino acid import across plasma membrane (40); serine import into mitochondrion (3); L-alpha-amino acid transmembrane transport (63); asparagine transmembrane transport (2); isoleucine transmembrane transport (1); glycine import into mitochondrion (1); basic amino acid transmembrane transport (20)
Aspect: biological process
Evidence codes: IBA biological aspect of ancestor; IDA direct assay; IEA electronic annotation; IMP mutant phenotype; TAS traceable author statement

Genes annotated directly (5):
- SLC38A9 (solute carrier family 38 member 9): involved in, IDA PMID:25567906; IDA PMID:29053970; IBA
- SLC25A45 (solute carrier family 25 member 45): involved in, IMP PMID:41505503; IEA
- SLC38A2 (solute carrier family 38 member 2): involved in, IMP PMID:10930503; IBA
- SLC6A14 (solute carrier family 6 member 14): involved in, TAS PMID:10446133
- SLC7A6 (solute carrier family 7 member 6): involved in, TAS PMID:9829974; IBA

Genes annotated directly: involved in, IBA (15):
- SLC38A8 (solute carrier family 38 member 8)
- SLC38A3 (solute carrier family 38 member 3)
- SLC38A4 (solute carrier family 38 member 4)
- SLC38A6 (solute carrier family 38 member 6)
- SLC38A11 (solute carrier family 38 member 11)
- SLC7A8 (solute carrier family 7 member 8)
- SLC38A7 (solute carrier family 38 member 7)
- SLC7A5 (solute carrier family 7 member 5)
- SLC7A7 (solute carrier family 7 member 7)
- SLC36A4 (solute carrier family 36 member 4)
- SLC7A13 (solute carrier family 7 member 13)
- SLC38A1 (solute carrier family 38 member 1)
- SLC7A11 (solute carrier family 7 member 11)
- SLC7A9 (solute carrier family 7 member 9)
- SLC38A10 (solute carrier family 38 member 10)

Genes annotated directly: involved in, IEA (9):
SLC16A10, SLC6A11, SLC6A1, SLC32A1, SLC6A15, SLC7A14, SLC6A12, SLC25A26, SLC43A2

Further genes annotated to more specific terms (67):
- LRRC8E (leucine rich repeat containing 8 VRAC subunit E)
- SLC7A5P1 (solute carrier family 7 member 5 pseudogene 1)
- TTYH2 (tweety family member 2)
- SLC25A13 (solute carrier family 25 member 13)
- SLC1A6 (solute carrier family 1 member 6)
- SLC16A2 (solute carrier family 16 member 2)
- TTYH3 (tweety family member 3)
- SLC7A1 (solute carrier family 7 member 1)
- UCP2 (uncoupling protein 2)
- SLC1A5 (solute carrier family 1 member 5)
- SLC15A4 (solute carrier family 15 member 4)
- SLC7A5P2 (solute carrier family 7 member 5 pseudogene 2)
- NTSR1 (neurotensin receptor 1)
- SLC25A2 (solute carrier family 25 member 2)
- TMEM44 (transmembrane protein 44)
- SLC25A12 (solute carrier family 25 member 12)
- SLC7A10 (solute carrier family 7 member 10)
- SLC36A2 (solute carrier family 36 member 2)
- SLC25A15 (solute carrier family 25 member 15)
- PRAF2 (PRA1 domain family member 2)
- SLC25A38 (solute carrier family 25 member 38)
- SFXN1 (sideroflexin 1)
- SLC7A4 (solute carrier family 7 member 4)
- SLC25A29 (solute carrier family 25 member 29)
- SLC1A1 (solute carrier family 1 member 1)
- SLC25A22 (solute carrier family 25 member 22)
- SLC36A1 (solute carrier family 36 member 1)
- SLC22A2 (solute carrier family 22 member 2)
- SLC3A1 (solute carrier family 3 member 1)
- ARL6IP5 (ARF like GTPase 6 interacting protein 5)
- CLTRN (collectrin, amino acid transport regulator)
- TSPO2 (translocator protein 2)
- SLC17A8 (solute carrier family 17 member 8)
- SFXN2 (sideroflexin 2)
- SLC6A6 (solute carrier family 6 member 6)
- SLC22A4 (solute carrier family 22 member 4)
- SLC38A5 (solute carrier family 38 member 5)
- LRRC8D (leucine rich repeat containing 8 VRAC subunit D)
- MFSD12 (major facilitator superfamily domain containing 12)
- SLC6A7 (solute carrier family 6 member 7)
- SLC17A6 (solute carrier family 17 member 6)
- SLC47A1 (solute carrier family 47 member 1)
- SLC6A13 (solute carrier family 6 member 13)
- SLC17A7 (solute carrier family 17 member 7)
- SLC7A2 (solute carrier family 7 member 2)
- LRRC8B (leucine rich repeat containing 8 VRAC subunit B)
- LRRC8A (leucine rich repeat containing 8 VRAC subunit A)
- SLC6A5 (solute carrier family 6 member 5)
- SLC66A1 (solute carrier family 66 member 1)
- SLC7A3 (solute carrier family 7 member 3)
- SLC1A3 (solute carrier family 1 member 3)
- SFXN3 (sideroflexin 3)
- SLC6A20 (solute carrier family 6 member 20)
- SLC1A2 (solute carrier family 1 member 2)
- SLC36A3 (solute carrier family 36 member 3)
- SLC1A4 (solute carrier family 1 member 4)
- SLC1A7 (solute carrier family 1 member 7)
- SLC6A19 (solute carrier family 6 member 19)
- SLC43A1 (solute carrier family 43 member 1)
- SLC3A2 (solute carrier family 3 member 2)
- TTYH1 (tweety family member 1)
- SLC66A1LP (solute carrier family 66 member 1 like, pseudogene)
- SLC6A9 (solute carrier family 6 member 9)
- ACE2 (angiotensin converting enzyme 2)
- CLN3 (CLN3 lysosomal/endosomal transmembrane protein, battenin)
- LRRC8C (leucine rich repeat containing 8 VRAC subunit C)
- SLC25A18 (solute carrier family 25 member 18)
